branch elongation involved in ureteric bud branching
Homo sapiens, miEAA, miRPathDB GO Biological process mature

microRNAs (1):
- hsa-miR-605-5p
